Organism: Caenorhabditis elegans
Source: WormEnrichr library GO Biological Process AutoRIF Predicted zscore
Set type: genes predicted for the term from their co-expression with genes already linked to it

Genes (182):
F40C5.1, swsn-1, cyk-4, hrpa-1, EEED8.15, M01E11.1, F41B5.1, scc-3, lin-65, M03D4.5, C55A6.10, lmd-2, smc-4, duxl-1, W06A11.4, ced-4, Y37H9A.5, W05H9.2, cdl-1, dhhc-4, lido-9, nmat-2, lsy-12, gfl-1, F32D8.4,
bath-43, brf-1, gldr-2, Y54E5B.2, T28D9.11, fbxa-205, H40L08.1, F30A10.9, set-28, trpp-4, Y59A8B.24, C44C10.10, C09G4.4, rbr-2, mtm-1, T28A11.22, tebp-1, htz-1, ddb-1, pig-1, hsf-2, Y34D9A.3, brc-1, W02B3.3, bltp-2,
atg-18, swsn-7, orc-4, spdl-1, R05D3.8, Y54F10BM.13, ani-1, nap-1, ztf-13, mafr-1, sgo-1, dcr-1, metl-5, attf-2, him-1, capg-1, F52C6.3, unc-59, dnc-1, ZK484.3, nst-1, sys-1, jhdm-1, wrb-1, ZK381.63,
cbpl-1, T25B9.8, E02H1.1, T07A5.7, ZK945.4, snpc-1.4, jmjd-2, K09F5.4, edc-4, fbxa-118, gei-6, lsy-22, asd-1, pot-1, nrde-1, mbk-2, atg-5, inx-2, chdp-1, fcd-2, jmjd-1.2, D2089.8, lin-54, riok-2, T02E1.2,
F28C10.3, hmg-1.2, dog-1, scc-1, ztf-8, bmk-1, sri-60, vhl-1, rcq-5, knl-2, nyn-2, hpr-9, paxt-1, snpc-4, aap-1, B0205.1, R05F9.9, Y69A2AR.28, fbxc-40, ZK1127.5, fbxa-204, K01A11.3, Y42H9AR.4, pola-1, plp-1,
pbrm-1, pno-1, dscc-1, F52D10.2, emb-30, F31E3.6, cdk-7, VB0393L.2, teg-4, sam-4, F27D9.4, rpoa-49, nrd-1, Y4C6B.1, C16C8.21, ccep-97, cdc-5L, C06E1.1, hrpl-1, C09E7.4, zen-4, M142.8, adr-1, tam-1, hst-6,
elof-1, D1046.16, ekl-4, duo-2, mes-3, K06B9.4, spr-5, B0393.8, mdt-27, his-72, F54D5.5, bir-1, pqn-21, R04E5.9, xpo-1, elpc-4, lsy-2, hel-1, lnp-1, epc-1, Y73B3A.3, dnc-4, F54B11.5, T07F8.1, F20C5.6,
npp-4, xnp-1, fbxa-153, apc-11, K04G7.1, smc-5, dpy-27

Gene list: rRNA metabolic process (GO:0016072)
